Disease: autosomal dominant progressive external ophthalmoplegia 1
Species: Rattus norvegicus
Database: Alliance of Genome Resources disease annotations
Description: A chronic progressive external ophthalmoplegia that has material basis in heterozygous mutation in the POLG gene on chromosome 15q26.1.
Identifier: DOID:0111521
Synonyms: PEOA1; progressive external ophthalmoplegia with mitochondrial DNA deletions, autosomal dominant, 1
Parent terms: is a autosomal dominant disease; is a chronic progressive external ophthalmoplegia
Evidence codes: IEA electronic annotation

Associated genes (1):
- Polg (DNA polymerase gamma, catalytic subunit): implicated via orthology, IEA based on POLG (Hsa)
